Organism: Rattus norvegicus
Source: Gene Ontology annotations
Aspect: molecular function
Evidence codes: IEA electronic annotation; ISO sequence orthology

Genes annotated directly (3):
- Ctdp1 (CTD phosphatase subunit 1): enables, IEA; ISO
- Mdfic (MyoD family inhibitor domain containing): enables, IEA; ISO
- Dnaja1 (DnaJ heat shock protein family (Hsp40) member A1): enables, IEA; ISO

Genes annotated directly: enables, ISO (6):
Actb Dll1 Gabarapl1 Npm1 Smarca4 Smarcb1

GO term: Tat protein binding
Binding to Tat, a viral transactivating regulatory protein from the human immunodeficiency virus, or the equivalent protein from another virus.
Identifier: GO:0030957
Parent terms: is a RNA polymerase II-specific DNA-binding transcription factor binding
